Organism: Homo sapiens
Source: miEAA, GO Annotations indirect mature

microRNAs (34):
hsa-miR-1229-5p, hsa-miR-1249-3p, hsa-miR-134-5p, hsa-miR-197-5p, hsa-miR-203b-3p, hsa-miR-212-3p, hsa-miR-218-5p, hsa-miR-3118, hsa-miR-3132, hsa-miR-329-3p, hsa-miR-362-3p, hsa-miR-3692-5p, hsa-miR-424-5p, hsa-miR-4484, hsa-miR-449b-3p, hsa-miR-4530, hsa-miR-4691-3p, hsa-miR-4709-3p, hsa-miR-4731-5p, hsa-miR-4768-5p, hsa-miR-4787-3p, hsa-miR-491-3p, hsa-miR-5002-3p, hsa-miR-500b-3p, hsa-miR-548c-3p,
hsa-miR-5589-5p, hsa-miR-561-3p, hsa-miR-6074, hsa-miR-6809-3p, hsa-miR-6833-3p, hsa-miR-6845-3p, hsa-miR-6861-5p, hsa-miR-6873-3p, hsa-miR-8485

microRNA set: smoothened binding (GO:0005119)
